Organism: Rattus norvegicus
Source: Gene Ontology annotations
Aspect: biological process
Evidence codes: IBA biological aspect of ancestor; IDA direct assay; IEA electronic annotation; ISO sequence orthology

Genes annotated directly (6):
- Birc2 (baculoviral IAP repeat-containing 2): involved in, IEA
- Letmd1 (LETM1 domain containing 1): acts upstream of or within, ISO
- Mir27a (microRNA 27a): involved in, IDA (occurs in smooth muscle cell of the pulmonary artery) PMID:28484848
- Mir27b (microRNA 27b): involved in, IDA (occurs in smooth muscle cell of the pulmonary artery) PMID:28484848
- Relb (RELB proto-oncogene, NF-kB subunit): involved in, IBA; IEA; ISO
- Ripk3 (receptor-interacting serine-threonine kinase 3): acts upstream of or within positive effect, ISO

Genes annotated directly: involved in, IEA; ISO (9):
Amfr, Bcl10, Btrc, Chuk, Map3k14, Nfkb2, Tab1, Tab2, Traf2

Genes annotated directly: involved in, ISO (5):
Nfkb1 Nfkbia Rela Tab3 Traf6

GO term: non-canonical NF-kappaB signal transduction
An intracellular signaling cassette characterized by the NIK-dependent processing and activation of NF-kappaB. Begins with activation of the NF-kappaB-inducing kinase (NIK), which in turn phosphorylates and activates IkappaB kinase alpha (IKKalpha). IKKalpha phosphorylates the NF-kappa B2 protein (p100) leading to p100 processing and release of an active NF-kappaB (p52). The non-canonical NF-kappaB signaling pathway is generally activated by ligands of the TNF receptor superfamily, including lymphotoxin beta (LTB), CD40, OX40, RANK, TWEAK and B cell-activating factor (BAFF).
Identifier: GO:0038061
Synonyms: NIK-IKK kinase cascade; NIK-IKK signaling pathway; NIK-IKK-alpha cascade; NIK/NF-kappaB cascade; NIK/NF-kappaB signal transduction; NIK/NF-kappaB signaling
Parent terms: is a intracellular signaling cassette
